Compounds and their targets, Probes & Drugs
Organism: Homo sapiens
Each line gives the genes, then the name.

TMEM97 (biochemical pActivity 6.72; cellular pActivity 6.72); SIGMAR1 (biochemical pActivity 8.49; cellular pActivity 8.49) -> Benzamide derivative 11
TMEM97 (biochemical pActivity 6.97); OPRM1 (biochemical pActivity 5.46); SIGMAR1 (biochemical pActivity 6.98) -> PD243004
TMEM97 (biochemical pActivity 7.05; cellular pActivity 6.56); SIGMAR1 (biochemical pActivity 6.08) -> Piperazinyl norbenzomorphane compound 3
TMEM97 (biochemical pActivity 7.06); SIGMAR1 (biochemical pActivity 8.96) -> S1R agonist 2
TMEM97 (biochemical pActivity 7.35); SIGMAR1 (biochemical pActivity 8.7); EBP (modulator) -> SR-31747
TMEM97 (biochemical pActivity 7.7; cellular pActivity 7.7); SIGMAR1 (biochemical pActivity 8.77; cellular pActivity 8.77) -> PD241334
TMEM97 (biochemical pActivity 8.05) -> PMID30185082-Compound-64
TMEM97 (biochemical pActivity 8.09); SIGMAR1 (biochemical pActivity 7.26); KCNH2 (biochemical pActivity 4.36) -> Isoindoline derivative 5
TMEM97 (biochemical pActivity 8.59); SIGMAR1 (biochemical pActivity 5.0); KCNH2 (biochemical pActivity 4.12) -> Isoindoline derivative 1
TMEM97 (biochemical pActivity 9.41); SIGMAR1 (biochemical pActivity 8.38) -> PMID30185082-Compound-54
TMEM97 (cellular pActivity 7.02); SIGMAR1 (cellular pActivity 8.54) -> PD242541
TMIGD3 (cellular pActivity 5.31); ADORA1 (cellular pActivity 4.91) -> PD241689
TMIGD3 (cellular pActivity 5.62); ADORA1 (cellular pActivity 5.5) -> PD243073
TMIGD3 (cellular pActivity 5.74); ADORA1 (cellular pActivity 4.21) -> PD241740
TMIGD3 (cellular pActivity 6.2); ADORA1 (cellular pActivity 4.25) -> PD242268
TMIGD3 (cellular pActivity 6.4); ADORA1 (cellular pActivity 5.71) -> PD242505
TMIGD3 (cellular pActivity 6.86); ADORA1 (cellular pActivity 6.46) -> PD243102
TMK (biochemical pActivity 4.52); DTYMK (cellular pActivity 5.1); TK1 (inhibitor) -> PD059819
TMK (biochemical pActivity 4.55); GAG-POL (modulator); POL (inhibitor) -> ALOVUDINE
TMK (biochemical pActivity 4.8) -> PD182480
TMK (biochemical pActivity 5.0) -> CHLORODEOXYURIDINE
TMK (biochemical pActivity 5.0); POL (biochemical pActivity 7.4) -> Zidovudine monophosphate
TMK (biochemical pActivity 5.16) -> LIZA-7
TMK (biochemical pActivity 7.5) -> PD096177
TMP1 (binding agent) -> Thymectacin
TMP1 (inhibitor) -> o-Bromophenol
TMP1 (inhibitor) -> PD006198
TMP1 (inhibitor) -> N-[Tosyl-D-Prolinyl]Amino-Ethanethiol
TMP1 (inhibitor) -> Tosyl-D-Proline
TMP1 (inhibitor) -> N-Carboxymethionine
TMP1 (inhibitor) -> PD008066
TMP1 (inhibitor) -> (6S)-5,6,7,8-tetrahydrofolic acid
TMP1 (inhibitor) -> dCMP
TMP1 (inhibitor) -> PD059823
TMP1 (inhibitor) -> LY341770
TMP1 (inhibitor) -> Ly231514 Tetra Glu
TMP1 (inhibitor) -> EMITEFUR
TMP1 (inhibitor) -> GALOCITABINE
TMP1 (inhibitor); TIRAP (cross-linking agent; covalent); MSRA (cross-linking agent; covalent) -> DITHIOTHREITOL
TMPRSS15 (biochemical pActivity 8.64); PRSS1 (biochemical pActivity 9.28) -> US8609715, A-1
